Set: SNU-81
Species: Homo sapiens
Database: Enrichr library DepMap WG CRISPR Screens Sanger CellLines 2019
Set type: genes whose CRISPR knockout reduces the fitness of a cancer cell line
Resource: https://depmap.org/

Genes (373):
AAR2, ACACA, ACIN1, ACSL5, ACTR3, ACTR3C, ADH5, AGAP7P, AGR3, AHCY, AKTIP, ALG10, AMD1, AMER1, AP1S2, APC, ARHGAP11A, ASB3, ASCC3, ASH2L, ATG5, ATOSB, ATP23, ATP2B1, ATP5F1C,
ATP5PD, BARD1, BIRC8, BMPR1A, BORA, BPTF, BRD2, BRD8, BTAF1, C1D, C5orf58, CALCOCO2, CAPZA2, CCDC66, CCNB1, CCNC, CCNE2, CCP110, CD52, CD58, CDCA3, CDK12, CENATAC, CEP192, CEP95,
CETN3, CFAP20, CFL1, CFLAR, CHIC1, CHMP5, CHRFAM7A, CKS2, CMTR1, CNGA1, COL3A1, COP1, COXFA4, CRIPT, CSGALNACT2, CT83, CTNNB1, CTU1, CYP2C18, CYP2C9, DCTN4, DDA1, DDX1, DEFB114, DEFB115,
DEFB4A, DHPS, DHX33, DIS3, DNAAF10, DNAJC11, DNM1L, DNMT1, DPCD, DPY19L4, DSTN, DUSP14, E4F1, EAPP, EEF1G, ELP5, ELP6, EMP2, ERGIC2, ERLN, FAIM, FAM133B, FAM50A, FCGR1A, FDPS,
FGFR1OP2, FMC1-LUC7L2, FNBP4, FNTB, GAB4, GABPB1, GCNT3, GEN1, GJA1, GOLGA7, GPATCH1, GSK3B, GSTO2, GTF2H3, GTF2H4, GTF2IRD2, GTF2IRD2B, GTF3C3, GTF3C4, GTF3C5, GYPE, GZMH, H2BC21, H3C1, HEMGN,
HEPN1, HGS, HIGD1A, HMGN5, HNF1A, HNRNPA1, HNRNPM, HSBP1, HSF2BP, HSP90B1, HUWE1, IDH3A, IFNA21, IFNL2, IL18, IL3, IMPDH2, ING3, IPO7, ISY1-RAB43, ITSN2, KBTBD3, KCTD10, KCTD9, KDM2A,
KIF14, KLF5, KLHL10, KLRF2, KRAS, KRT8, KRTAP12-4, KRTAP4-8, KRTAP5-3, KRTAP9-2, LARP1B, LCE5A, LENG1, LEO1, LETMD1, LGALS9, LGALS9C, LIN28B, LLPH, LRRC37A3, LYRM2, MAP3K7, MAPK10, MAPRE1, MCL1,
MED1, MED19, MED26, MED29, MESD, METTL15, METTL3, MICOS10, MMS19, MPHOSPH6, MRGBP, MRPL10, MRPL11, MRPL16, MRPL41, MRPL48, MSL1, MT1A, NAE1, NAMPT, NCDN, NDUFB10, NDUFV2, NEFM, NEK3,
NFYA, NIPBL, NIT2, NMT1, NOC4L, NOL11, NOP53, NOTCH2NLA, NSMCE2, NSMCE3, NSMCE4A, NSRP1, NXF2, NXT1, OLA1, OMD, ORC3, ORC5, OSTF1, OTUD4, PAGE5, PAICS, PAPOLA, PAXBP1, PCDHA12,
PCDHA8, PDCL, PDCL2, PDS5A, PHGR1, PIGY, PIK3CB, PIK3R4, PNISR, POC1B-GALNT4, POLR1E, POLR2M, POTED, PPAT, PPBP, PPID, PPIE, PPP3R1, PRDX3, PRP4K, PRRC1, PSG2, PTMA, RANBP2, RAP1B,
RB1CC1, RBM28, RBM48, RCN1, RFK, RGS13, RICTOR, RMI1, RNF103-CHMP3, RNF146, RNF2, RNF25, RNF4, RNF8, RPL10, RPL29, RPN2, RPS19BP1, RPS27L, RTCB, RTEL1, RUMY4, RWDD4, S100G, SASS6,
SCG5, SCGB2A2, SDHD, SFSWAP, SKP2, SLC25A38, SLC25A5, SLC38A11, SLC3A2, SLC4A7, SLC7A5, SLF1, SLF2, SMAD4, SMIM7, SNAP23, SNRNP48, SNRPC, SNX24, SPATA4, SSX1, ST3GAL6, STAM, STAMBP, STH,
STIP1, STK3, SUZ12, SYVN1, TAF1D, TAF2, TBC1D8B, TCEAL7, TCERG1, TDP2, THG1L, TICAM2, TIMM22, TLK1, TLK2, TMEM167A, TMSB4Y, TOMM20, TOMM7, TPRKB, TRA2B, TTC19, TTF1, TTF2, UBA6,
UBE2Q2, UGT1A8, URM1, UROD, USP1, USP12, USP36, USP8, UVRAG, VDAC2, VMA21, VN1R1, VNN2, VPS13D, VPS37A, VPS50, WAC, WAPL, WDR48, WDR55, WDR5B, WFDC9, YAP1, YEATS4, YTHDF2,
ZC3H13, ZC3H18, ZCCHC10, ZCRB1, ZFP14, ZMAT2, ZMAT5, ZNF180, ZNF20, ZNF225, ZNF273, ZNF285, ZNF429, ZNF479, ZNF559, ZNF574, ZNF705D, ZNF727, ZNF730, ZNF844, ZNF91, ZNHIT6, ZRSR2
